Organism: Caenorhabditis elegans
Source: WormBase phenotype annotations

Genes whose perturbation gives this phenotype (71):
- sams-4 (putative S-adenosylmethionine synthase 4): (RNAi) WBPaper00030951
- rab-10 (Ras-related protein Rab-10): (RNAi) WBPaper00030951
- ptp-4A2 (TYR_PHOSPHATASE_2 domain-containing protein): (RNAi) WBPaper00030951
- sar-1 (Small COPII coat GTPase SAR1): (RNAi) WBPaper00030951
- lgc-54 (Ligand-Gated ion Channel): (RNAi) WBPaper00041129
- copa-1 (Coatomer subunit alpha): (RNAi) WBPaper00030951
- copg-1 (Coatomer subunit gamma;putative coatomer subunit gamma): (RNAi) WBPaper00030951
- pmt-1 (Phosphoethanolamine N-methyltransferase 1): (RNAi) WBPaper00030951
- R07H5.9 (Kinesin motor domain-containing protein): (RNAi) WBPaper00030951
- paa-1 (putative serine/threonine-protein phosphatase PP2A regulatory subunit): (RNAi) WBPaper00030951
- Y49E10.21 (Conserved oligomeric Golgi complex subunit 7;RAD50-interacting protein 1): (RNAi) WBPaper00030951; (RNAi) WBPaper00041129
- rpl-12 (Large ribosomal subunit protein uL11): (RNAi) WBPaper00030951
- T05H4.4 (NADH-cytochrome b5 reductase): (RNAi) WBPaper00030951
- snr-4 (putative small nuclear ribonucleoprotein Sm D2): (RNAi) WBPaper00030951
- sec-23 (Protein transport protein SEC23): (RNAi) WBPaper00030951
- epg-3 (Ectopic P granules protein 3;Transmembrane protein 49): (RNAi) WBPaper00041129
- let-268 (Procollagen-lysine,2-oxoglutarate 5-dioxygenase): (RNAi) WBPaper00030951
- misc-1 (Mitochondrial 2-oxoglutarate/malate carrier protein): (RNAi) WBPaper00038273
- smgl-1 (Neuroblastoma-amplified sequence): (RNAi) WBPaper00030951
- copb-1 (Coatomer subunit beta): (RNAi) WBPaper00030951
- sec-24.2 (uncharacterized protein): (RNAi) WBPaper00041129
- asns-1 (Asparagine synthetase): (RNAi) WBPaper00030951
- vps-37 (VPS37 C-terminal domain-containing protein): (RNAi) WBPaper00030951
- bed-1 (BED-type domain-containing protein): (RNAi) WBPaper00030951
- mrpl-2 (Large ribosomal subunit protein uL2 C-terminal domain-containing protein;Ribosomal_L2_C domain-containing protein): (RNAi) WBPaper00030951
- sem-5 (Sex muscle abnormal protein 5): (RNAi) WBPaper00030951
- snap-1 (Alpha-soluble NSF attachment protein;C2H2-type domain-containing protein): (RNAi) WBPaper00030951
- npp-20 (Protein SEC13 homolog): (RNAi) WBPaper00030951
- copz-1 (putative coatomer subunit zeta): (RNAi) WBPaper00030951
- Y110A7A.7 (Fungal lipase-type domain-containing protein): (RNAi) WBPaper00030951
- uso-1 (Uso1_p115_head domain-containing protein): (RNAi) WBPaper00030951
- gbf-1 (Golgi-specific brefeldin A-resistance guanine nucleotide exchange factor 1 homolog): (RNAi) WBPaper00041129
- suco-1 (SUN domain-containing protein): (RNAi) WBPaper00030951
- sec-20 (Sec20 C-terminal domain-containing protein): (RNAi) WBPaper00041129
- his-31 (Histone H4): (RNAi) WBPaper00030951
- vps-20 (Charged multivesicular body protein 6): (RNAi) WBPaper00030951
- syx-5 (Putative syntaxin-5): (RNAi) WBPaper00030951
- sos-1 (Son of sevenless homolog): (RNAi) WBPaper00030951
- sec-16A.2 (Protein transport protein sec16): (RNAi) WBPaper00041129
- sft-4 (Surfeit locus protein 4 homolog): (RNAi) WBPaper00030951
- nsf-1 (Vesicle-fusing ATPase): (RNAi) WBPaper00030951
- taf-5 (Transcription initiation factor TFIID subunit 5): (RNAi) WBPaper00030951
- Y65B4A.2 (Peptidase C1A papain C-terminal domain-containing protein): (RNAi) WBPaper00030951
- arf-5 (ADP-ribosylation factor): (RNAi) WBPaper00041129
- T24B8.7 (UBA domain-containing protein): (RNAi) WBPaper00030951
- kin-2 (cAMP-dependent protein kinase regulatory subunit): (RNAi) WBPaper00030951
- hprt-1 (Hypoxanthine phosphoribosyltransferase): (RNAi) WBPaper00030951
- snr-6 (putative small nuclear ribonucleoprotein E): (RNAi) WBPaper00030951
- ahcy-1 (Adenosylhomocysteinase): (RNAi) WBPaper00030951
- pat-2 (Integrin alpha pat-2): (RNAi) WBPaper00030951
- eas-1 (putative Golgi transport protein 1): (RNAi) WBPaper00030951
- snr-1 (Small nuclear ribonucleoprotein Sm D3): (RNAi) WBPaper00030951
- let-60 (Ras protein let-60): (RNAi) WBPaper00030951
- vab-10 (Calponin-homology (CH) domain-containing protein;GAR domain-containing protein;Microtubule-actin cross-linking factor 1;Nesprin-1;Spectrin beta chain): (RNAi) WBPaper00030951
- lpin-1 (LNS2/PITP domain-containing protein): (RNAi) WBPaper00030951
- smgl-2 (ATP-dependent RNA helicase DHX34): (RNAi) WBPaper00030951
- C49A1.1 (uncharacterized protein): (RNAi) WBPaper00030951
- rfgp-2 (ARF GTPase activating Protein): (RNAi) WBPaper00041129
- sams-5 (putative S-adenosylmethionine synthase 5): (RNAi) WBPaper00030951
- cytb-5.1 (Cytochrome b5): (RNAi) WBPaper00030951
- snr-5 (putative small nuclear ribonucleoprotein F): (RNAi) WBPaper00030951
- lrp-2 (EGF-like domain-containing protein): (RNAi) WBPaper00006219
- adk-1 (Adenosine kinase): (RNAi) WBPaper00030951
- wah-1 (Pyr_redox_2 domain-containing protein): (RNAi) WBPaper00030951
- egl-15 (Myoblast growth factor receptor egl-15;receptor protein-tyrosine kinase): (RNAi) WBPaper00030951
- T19D2.3 (uncharacterized protein): (RNAi) WBPaper00030951
- metr-1 (putative methionine synthase): (RNAi) WBPaper00030951
- lrp-1 (Low-density lipoprotein receptor-related protein): (RNAi) WBPaper00006219
- czw-1 (Centromere/kinetochore protein zw10 homolog): (RNAi) WBPaper00030951
- hpo-8 (Very-long-chain (3R)-3-hydroxyacyl-CoA dehydratase hpo-8): (RNAi) WBPaper00041129
- copb-2 (putative coatomer subunit beta'): (RNAi) WBPaper00030951

Further genes annotated to more specific terms (236):
aak-2, agef-1, air-2, algn-2, apc-1, apc-2, apg-1, apl-1, apm-1, apt-9, arf-1, arp-11, atad-3, atg-7, atp-3, atx-2, B0280.17, bub-1, C07H6.10, C14B9.15, C27H6.5, C36A4.4, C47G2.3, C49A9.9, casy-1,
cbd-1, ccf-1, cct-2, cct-5, cdc-42, cdk-1, cgh-1, che-12, chk-1, chs-1, cogc-4, cpg-1, cpg-2, csg-1, csg-3, csg-6, csg-8, cta-3, ctps-1, cyk-3, cyp-31A2, cyp-31A5, dab-1, dad-1, daf-12,
dgtr-1, dhc-3, dre-1, E02H9.3, eef-2, egg-3, egg-6, egl-1, egl-3, egl-4, egl-9, eif-3.C, eif-3.I, emb-1, emb-11, emb-12, emb-19, emb-20, emb-27, emb-30, emb-8, emc-2, erfa-1, F29G9.19, F38A1.8,
F45G2.8, F47F6.11, F49C12.12, fars-1, fasn-1, fdps-1, fem-3, fos-1, fzy-1, gfat-1, gfat-2, ggtb-1, gld-2, glp-4, gna-2, goa-1, gon-1, grd-2, grd-4, grd-5, grd-8, H06I04.9, hbl-1, hmgr-1, hmgs-1,
hog-1, hsp-4, ifet-1, ify-1, imb-3, K06H7.1, K10D2.5, kin-19, kin-20, let-7, let-711, lgg-1, lin-12, lin-14, lin-28, lin-29, lin-41, lin-42, lin-45, lin-46, linc-135, lit-1, mek-2, memi-3, mig-22,
mter-4, nekl-3, nhr-23, nhr-25, nud-1, oops-1, ostb-1, ostd-1, pab-1, pars-1, perm-1, perm-2, perm-3, perm-4, perm-5, pgm-3, piga-1, plk-1, pod-1, pod-2, pop-1, ptc-1, ptr-1, ptr-17, ptr-2,
ptr-20, ptr-23, ptr-3, ptr-4, puf-11, puf-3, puf-9, qua-1, R186.3, R186.8, rab-1, rab-11.1, rab-5, rab-6.1, rab-8, rack-1, ral-1, ran-1, rbm-28, ribo-1, rmd-1, rme-2, rpl-10a, rpl-30, rplp-0,
rpn-3, rpn-7, rps-16, rps-27A, rpt-2, rpt-5, rsl-24D1, sds-22, sec-16A.1, seip-1, sem-2, sep-1, skr-1, slo-2, snap-29, snb-1, snr-7, snt-1, somi-1, spcs-3, spe-44, sqt-1, sqv-4, stt-3, syx-4,
T01C3.11, T23G11.10, tbc-8, tfg-1, tim-1, tomm-20, tomm-22, tomm-40, trcs-1, trpp-3, ucr-11, unc-101, unc-13, unc-26, unc-31, unc-41, unc-57, unc-73, vha-10, vha-11, vha-12, vha-14, vha-17, vha-19, vha-4,
vit-1, vps-4, wee-1.3, wrm-1, wrt-1, wrt-4, wrt-7, Y51A2A.4, Y51H7C.41, ykt-6, ZK686.3

Phenotype: cell secretion variant
Variations in the regulated release of substances by a cell compared to control.
Identifier: WBPhenotype:0000258
Synonyms: cellular secretion abnormal
Parent terms: is a cell physiology phenotype
Child terms with annotated genes: alae secretion variant (45); sheath cell secretion variant (1); protein secretion variant (20); exocytosis variant (10); eggshell formation variant (157); exopher production phenotype (18)
